ZNF83
Homo sapiens, miEAA, TransmiR Transcription factors precursor

microRNAs (40):
hsa-mir-106b, hsa-mir-12136, hsa-mir-1248, hsa-mir-1255b-2, hsa-mir-1271, hsa-mir-25, hsa-mir-30c-1, hsa-mir-30e, hsa-mir-3130-2, hsa-mir-3160-1, hsa-mir-3655, hsa-mir-3908, hsa-mir-4438, hsa-mir-4485, hsa-mir-4515, hsa-mir-4642, hsa-mir-4655, hsa-mir-4690, hsa-mir-4706, hsa-mir-4726, hsa-mir-4730, hsa-mir-4734, hsa-mir-4738, hsa-mir-4781, hsa-mir-5001,
hsa-mir-5088, hsa-mir-5188, hsa-mir-548aw, hsa-mir-548d-1, hsa-mir-548s, hsa-mir-6510, hsa-mir-6797, hsa-mir-6806, hsa-mir-6821, hsa-mir-6866, hsa-mir-6894, hsa-mir-6895, hsa-mir-7111, hsa-mir-93, hsa-mir-933
